Organism: Homo sapiens
Source: miEAA, GO Annotations indirect mature

microRNAs (313):
hsa-miR-3180-5p hsa-miR-6127 hsa-miR-765 hsa-miR-16-5p hsa-miR-17-5p hsa-miR-132-5p hsa-miR-3151-5p hsa-miR-30e-3p hsa-miR-3678-3p hsa-miR-219b-5p hsa-miR-342-5p hsa-miR-7703 hsa-miR-146a-5p hsa-miR-3159 hsa-miR-4635 hsa-miR-7110-5p hsa-miR-583 hsa-miR-497-5p hsa-miR-1205 hsa-miR-6133 hsa-miR-411-5p hsa-miR-4747-5p hsa-miR-4749-5p hsa-miR-3928-3p hsa-miR-4254
hsa-miR-376c-3p hsa-miR-4675 hsa-miR-4474-5p hsa-miR-4433b-5p hsa-miR-940 hsa-miR-181a-5p hsa-miR-573 hsa-miR-6893-5p hsa-miR-361-5p hsa-miR-483-3p hsa-miR-548x-3p hsa-miR-1250-3p hsa-miR-3616-5p hsa-miR-384 hsa-miR-221-5p hsa-miR-551b-5p hsa-miR-4283 hsa-miR-6763-5p hsa-miR-484 hsa-miR-552-5p hsa-miR-30a-3p hsa-miR-4701-5p hsa-miR-3120-3p hsa-miR-6763-3p hsa-miR-3123
hsa-miR-548ae-3p hsa-miR-6885-3p hsa-miR-1281 hsa-miR-1224-3p hsa-miR-509-3-5p hsa-miR-125a-3p hsa-miR-660-3p hsa-miR-8084 hsa-miR-196a-5p hsa-miR-30d-3p hsa-miR-466 hsa-miR-548c-3p hsa-miR-6766-5p hsa-miR-3934-5p hsa-miR-6130 hsa-miR-29b-3p hsa-miR-335-3p hsa-miR-6808-5p hsa-miR-6851-5p hsa-miR-668-5p hsa-miR-224-3p hsa-miR-522-3p hsa-miR-4510 hsa-miR-766-5p hsa-miR-429
hsa-miR-204-5p hsa-miR-369-3p hsa-miR-657 hsa-miR-302b-5p hsa-miR-5011-5p hsa-miR-4789-5p hsa-miR-4643 hsa-miR-9500 hsa-miR-3689d hsa-miR-605-5p hsa-miR-513c-3p hsa-miR-7106-5p hsa-miR-3173-3p hsa-miR-6785-5p hsa-miR-27a-3p hsa-miR-448 hsa-miR-4779 hsa-miR-149-3p hsa-miR-4462 hsa-miR-548ah-3p hsa-miR-6831-5p hsa-miR-3672 hsa-miR-195-5p hsa-miR-2467-3p hsa-miR-4789-3p
hsa-miR-4418 hsa-miR-663a hsa-miR-3690 hsa-miR-5197-3p hsa-miR-105-5p hsa-miR-188-5p hsa-miR-424-5p hsa-miR-586 hsa-miR-6134 hsa-miR-589-3p hsa-miR-1913 hsa-miR-5196-5p hsa-miR-425-5p hsa-miR-200b-3p hsa-miR-2054 hsa-miR-548j-3p hsa-miR-513a-3p hsa-miR-6739-5p hsa-miR-6077 hsa-miR-6787-5p hsa-miR-5587-3p hsa-miR-6129 hsa-miR-6856-5p hsa-miR-8485 hsa-miR-6783-5p
hsa-miR-378a-3p hsa-miR-30d-5p hsa-miR-514a-3p hsa-miR-92b-3p hsa-miR-4286 hsa-miR-6838-5p hsa-miR-6165 hsa-miR-25-3p hsa-let-7e-3p hsa-miR-3919 hsa-miR-6756-5p hsa-miR-92a-2-5p hsa-miR-1298-5p hsa-miR-15b-5p hsa-miR-548aj-3p hsa-miR-362-3p hsa-miR-6828-3p hsa-miR-29c-3p hsa-miR-509-5p hsa-miR-548am-3p hsa-miR-4632-3p hsa-miR-93-5p hsa-miR-449c-5p hsa-miR-2682-5p hsa-miR-548bb-3p
hsa-miR-6890-3p hsa-miR-7158-3p hsa-miR-6071 hsa-miR-6724-5p hsa-miR-217-5p hsa-miR-1283 hsa-miR-423-5p hsa-miR-7-2-3p hsa-miR-1252-3p hsa-miR-3646 hsa-miR-29a-3p hsa-miR-6832-3p hsa-miR-548ac hsa-miR-520a-5p hsa-miR-7-1-3p hsa-miR-4687-3p hsa-miR-329-3p hsa-miR-4664-5p hsa-miR-744-3p hsa-let-7f-5p hsa-miR-6758-5p hsa-miR-3116 hsa-miR-6864-3p hsa-miR-4756-3p hsa-miR-608
hsa-let-7c-5p hsa-miR-3163 hsa-miR-34a-5p hsa-miR-200a-3p hsa-miR-4438 hsa-miR-4706 hsa-miR-6081 hsa-miR-190a-3p hsa-miR-4451 hsa-miR-3927-3p hsa-miR-4668-3p hsa-miR-6866-3p hsa-miR-4707-5p hsa-miR-3153 hsa-miR-548d-3p hsa-miR-6818-3p hsa-miR-8073 hsa-miR-525-5p hsa-miR-1343-5p hsa-miR-1306-5p hsa-miR-30a-5p hsa-miR-1255a hsa-miR-6875-5p hsa-miR-3942-3p hsa-miR-382-5p
hsa-miR-556-3p hsa-miR-30b-5p hsa-miR-335-5p hsa-miR-423-3p hsa-miR-4796-5p hsa-miR-324-3p hsa-miR-331-3p hsa-miR-6834-5p hsa-miR-1908-5p hsa-miR-328-3p hsa-miR-22-3p hsa-miR-96-3p hsa-miR-514b-3p hsa-miR-670-3p hsa-miR-491-5p hsa-miR-3126-5p hsa-miR-155-3p hsa-miR-7-5p hsa-miR-296-5p hsa-miR-324-5p hsa-miR-6894-5p hsa-miR-6842-5p hsa-miR-4519 hsa-miR-3143 hsa-miR-302d-5p
hsa-miR-6807-5p hsa-miR-1910-3p hsa-miR-6732-5p hsa-miR-4485-5p hsa-miR-185-3p hsa-miR-760 hsa-miR-6791-3p hsa-miR-6511a-5p hsa-miR-5692a hsa-miR-4489 hsa-miR-3175 hsa-miR-548h-3p hsa-miR-202-5p hsa-miR-6883-5p hsa-miR-107 hsa-miR-218-5p hsa-miR-6733-5p hsa-miR-6773-5p hsa-miR-211-5p hsa-miR-6777-5p hsa-miR-342-3p hsa-miR-92a-3p hsa-miR-6865-3p hsa-miR-3150a-3p hsa-miR-1914-3p
hsa-miR-3685 hsa-miR-5688 hsa-miR-6832-5p hsa-miR-6752-5p hsa-miR-18a-3p hsa-miR-136-3p hsa-miR-3665 hsa-miR-495-3p hsa-miR-4423-3p hsa-miR-5586-3p hsa-miR-6829-3p hsa-miR-6807-3p hsa-miR-298 hsa-miR-3606-3p hsa-miR-103a-2-5p hsa-miR-4651 hsa-miR-548aq-3p hsa-miR-196b-5p hsa-miR-1255b-5p hsa-miR-15a-5p hsa-miR-155-5p hsa-miR-4741 hsa-miR-8063 hsa-miR-4795-5p hsa-miR-665
hsa-miR-10b-5p hsa-miR-200c-3p hsa-miR-3194-3p hsa-miR-541-5p hsa-miR-153-5p hsa-miR-6851-3p hsa-miR-6825-5p hsa-let-7b-5p hsa-miR-215-5p hsa-miR-6782-5p hsa-miR-2681-3p hsa-miR-3155b hsa-miR-34b-5p hsa-miR-939-5p hsa-miR-516b-5p hsa-miR-3155a hsa-miR-4728-5p hsa-miR-192-5p hsa-miR-410-3p hsa-miR-4693-3p hsa-miR-3915 hsa-miR-1277-5p hsa-miR-7853-5p hsa-miR-7847-3p hsa-miR-4282
hsa-miR-545-3p hsa-miR-6891-5p hsa-miR-124-3p hsa-miR-100-5p hsa-miR-302c-5p hsa-miR-7154-3p hsa-miR-433-3p hsa-miR-24-3p hsa-miR-548z hsa-let-7i-5p hsa-miR-8053 hsa-miR-3158-5p hsa-miR-558

microRNA set: COP9 signalosome (GO:0008180)
